Organism: Candida albicans SC5314
Source: Gene Ontology annotations
Aspect: biological process
Evidence codes: IMP mutant phenotype

Genes annotated directly (1):
- SPF1 (ion-transporting P-type ATPase): acts upstream of or within, IMP PMID:40415905

GO term: positive regulation of protein secretion
Any process that activates or increases the frequency, rate or extent of the controlled release of a protein from a cell.
Identifier: GO:0050714
Synonyms: up regulation of protein secretion; up-regulation of protein secretion; upregulation of protein secretion
Parent terms: is a regulation of protein secretion; is a positive regulation of protein transport; is a positive regulation of secretion by cell
Regulates: positively regulates protein secretion
